regulation of ubiquinone biosynthetic process
Escherichia coli K-12, Gene Ontology annotations

Any process that modulates the frequency, rate or extent of ubiquinone biosynthesis. Ubiquinone biosynthesis consists of the chemical reactions and pathways resulting in the formation of ubiquinone, a lipid-soluble electron-transporting coenzyme.

Identifier: GO:0010795
Parent terms: is a regulation of ketone biosynthetic process
Regulates: regulates ubiquinone biosynthetic process
Aspect: biological process
Evidence codes: IEA electronic annotation

Genes annotated directly (1):
- ubiB (ubiquinone biosynthesis protein UbiB): involved in, IEA
